Organism: Dictyostelium discoideum
Source: Gene Ontology annotations
Aspect: cellular component
Evidence codes: IBA biological aspect of ancestor

Genes annotated directly: part of, IBA (6):
lsm4, lsm7, prpf31, snrpD1, snrpD3, snrpG

Further genes annotated to more specific terms (19):
prpf3, txnl4a, prpf6, DDB_G0280121, DDB_G0281621, prp18, snrpD2, lsm5, snrpb, nhp2l1, lsm8, prpf4, lsm2, lsm6, DDB_G0289453, snrpE, eftud2, snrpF, lsm3

GO term: spliceosomal tri-snRNP complex
A spliceosomal snRNP complex that is formed by the association of the U4/U6 (or U4atac/U6atac) snRNP with the U5 snRNP.
Identifier: GO:0097526
Parent terms: is a spliceosomal snRNP complex
Child terms with annotated genes: U4/U6 x U5 tri-snRNP complex (22)
